# Abnormal Chorioretinal Morphology

Organism: Homo sapiens
Source: Harmonizome dataset DisGeNET Gene-Disease Associations
Set type: disease
Association: gene-disease associations curated from genetic association studies
Measurement: genetic association by data aggregation from genome-wide association and other genetic association studies

Genes (33):
ALMS1, B9D1, B9D2, CC2D2A, CEP290, CEP55, COL2A1, CSPP1, HLA-A, IKBKG, MKS1, NDP, PEX1, PEX10, PEX11B, PEX12, PEX13, PEX14, PEX16, PEX19, PEX2, PEX26, PEX3, PEX5, PEX6,
RPGRIP1, RPGRIP1L, TCTN2, TMEM107, TMEM216, TMEM231, TMEM67, WDPCP

Link: https://www.disgenet.org/browser/0/1/0/C4025844
